Organism: Canis lupus familiaris
Source: Gene Ontology annotations
Aspect: molecular function
Evidence codes: IEA electronic annotation

Genes annotated directly (2):
- EYA2 (EYA transcriptional coactivator and phosphatase 2): enables, IEA
- EYA3 (EYA transcriptional coactivator and phosphatase 3): enables, IEA

GO term: histone H2AXY142 phosphatase activity
Catalysis of the reaction: histone H2AX tyrosine phosphate (position 142) + H2O = histone H2AX tyrosine (position 142) + phosphate.
Identifier: GO:0140793
Synonyms: histone H2-Y142 phosphatase activity; histone tyrosine phosphatase activity (H2-Y142 specific)
Parent terms: is a histone phosphatase activity
